# AKT2

Organism: Homo sapiens
Source: miEAA, NPInter mature

microRNAs (33):
hsa-miR-1197 hsa-miR-137-3p hsa-miR-141-3p hsa-miR-142-3p hsa-miR-149-3p hsa-miR-151a-3p hsa-miR-18a-3p hsa-miR-18b-5p hsa-miR-203a-3p hsa-miR-216a-3p hsa-miR-224-3p hsa-miR-27b-3p hsa-miR-296-3p hsa-miR-326 hsa-miR-330-3p hsa-miR-340-5p hsa-miR-342-3p hsa-miR-3681-3p hsa-miR-370-3p hsa-miR-376a-3p hsa-miR-376b-3p hsa-miR-378h hsa-miR-410-3p hsa-miR-4735-5p hsa-miR-493-5p
hsa-miR-511-5p hsa-miR-5590-3p hsa-miR-650 hsa-miR-6835-3p hsa-miR-6893-3p hsa-miR-744-3p hsa-miR-877-3p hsa-miR-92b-3p
